Organism: Mus musculus
Source: miEAA, GO Annotations indirect mature

microRNAs (128):
- mmu-let-7b-5p
- mmu-let-7d-5p
- mmu-miR-105
- mmu-miR-10a-5p
- mmu-miR-10b-5p
- mmu-miR-1188-5p
- mmu-miR-1194
- mmu-miR-1195
- mmu-miR-122-5p
- mmu-miR-1224-5p
- mmu-miR-124-3p
- mmu-miR-1251-5p
- mmu-miR-126a-5p
- mmu-miR-129-1-3p
- mmu-miR-129-2-3p
- mmu-miR-129-5p
- mmu-miR-1306-5p
- mmu-miR-136-5p
- mmu-miR-139-5p
- mmu-miR-142a-3p
- mmu-miR-144-3p
- mmu-miR-149-5p
- mmu-miR-150-5p
- mmu-miR-151-5p
- mmu-miR-15a-5p
- mmu-miR-17-5p
- mmu-miR-181a-5p
- mmu-miR-185-5p
- mmu-miR-1896
- mmu-miR-1906
- mmu-miR-190a-5p
- mmu-miR-1928
- mmu-miR-1943-5p
- mmu-miR-1971
- mmu-miR-1981-5p
- mmu-miR-19b-3p
- mmu-miR-221-3p
- mmu-miR-222-3p
- mmu-miR-223-3p
- mmu-miR-24-3p
- mmu-miR-26a-5p
- mmu-miR-291a-3p
- mmu-miR-294-3p
- mmu-miR-295-3p
- mmu-miR-297a-5p
- mmu-miR-297b-5p
- mmu-miR-297c-5p
- mmu-miR-301b-3p
- mmu-miR-302a-3p
- mmu-miR-302b-3p
- mmu-miR-302d-3p
- mmu-miR-3064-5p
- mmu-miR-3065-5p
- mmu-miR-3072-3p
- mmu-miR-3082-5p
- mmu-miR-3085-3p
- mmu-miR-3087-3p
- mmu-miR-3088-3p
- mmu-miR-3089-5p
- mmu-miR-30a-5p
- mmu-miR-30c-5p
- mmu-miR-30e-5p
- mmu-miR-3102-5p
- mmu-miR-3106-5p
- mmu-miR-3110-5p
- mmu-miR-324-3p
- mmu-miR-325-3p
- mmu-miR-329-3p
- mmu-miR-33-3p
- mmu-miR-33-5p
- mmu-miR-339-5p
- mmu-miR-340-5p
- mmu-miR-342-3p
- mmu-miR-3471
- mmu-miR-3473a
- mmu-miR-3473d
- mmu-miR-34a-5p
- mmu-miR-34b-5p
- mmu-miR-34c-5p
- mmu-miR-362-3p
- mmu-miR-362-5p
- mmu-miR-363-5p
- mmu-miR-376c-3p
- mmu-miR-377-3p
- mmu-miR-421-3p
- mmu-miR-425-5p
- mmu-miR-431-5p
- mmu-miR-433-3p
- mmu-miR-449a-5p
- mmu-miR-449b
- mmu-miR-449c-5p
- mmu-miR-465a-5p
- mmu-miR-465b-5p
- mmu-miR-465c-5p
- mmu-miR-466d-5p
- mmu-miR-466i-5p
- mmu-miR-466k
- mmu-miR-466l-5p
- mmu-miR-466m-3p
- mmu-miR-466o-3p
- mmu-miR-494-3p
- mmu-miR-503-5p
- mmu-miR-5098
- mmu-miR-5101
- mmu-miR-5107-5p
- mmu-miR-511-5p
- mmu-miR-5110
- mmu-miR-5125
- mmu-miR-5127
- mmu-miR-5135
- mmu-miR-539-5p
- mmu-miR-541-5p
- mmu-miR-546
- mmu-miR-592-5p
- mmu-miR-665-3p
- mmu-miR-667-3p
- mmu-miR-669d-5p
- mmu-miR-669e-5p
- mmu-miR-669n
- mmu-miR-674-5p
- mmu-miR-692
- mmu-miR-706
- mmu-miR-758-3p
- mmu-miR-7b-5p
- mmu-miR-804
- mmu-miR-877-5p
- mmu-miR-882
- mmu-miR-9-5p

microRNA set: endocytic vesicle (GO:0030139)
